# GO0043202 lysosomal lumen

Organism: Homo sapiens
Source: miEAA, miRWalk GO mature

microRNAs (60):
- hsa-let-7e-5p
- hsa-miR-642a-5p
- hsa-miR-17-5p
- hsa-mir-1258
- hsa-miR-122-5p
- hsa-miR-3691-5p
- hsa-miR-23a-3p
- hsa-miR-484
- hsa-miR-615-3p
- hsa-miR-181a-5p
- hsa-miR-19a-3p
- hsa-miR-31-5p
- hsa-miR-222-3p
- hsa-miR-21-5p
- hsa-miR-10b-5p
- hsa-miR-760
- hsa-miR-196b-5p
- hsa-miR-361-5p
- hsa-miR-375-3p
- hsa-miR-1296-5p
- hsa-miR-663a
- hsa-miR-26b-5p
- hsa-miR-16-5p
- hsa-miR-877-5p
- hsa-let-7b-5p
- hsa-miR-30a-3p
- hsa-miR-941
- hsa-miR-155-5p
- hsa-miR-130b-3p
- hsa-miR-142-3p
- hsa-miR-215-5p
- hsa-miR-1258
- hsa-miR-219a-5p
- hsa-miR-107
- hsa-miR-19b-3p
- hsa-miR-124-3p
- hsa-miR-130a-3p
- hsa-miR-92a-3p
- hsa-miR-30a-5p
- hsa-miR-503-5p
- hsa-miR-342-3p
- hsa-miR-7-5p
- hsa-miR-324-3p
- hsa-miR-192-5p
- hsa-miR-191-5p
- hsa-miR-1-3p
- hsa-miR-149-5p
- hsa-miR-224-5p
- hsa-miR-769-5p
- hsa-miR-25-3p
- hsa-miR-103a-3p
- hsa-miR-335-5p
- hsa-miR-505-5p
- hsa-miR-23b-3p
- hsa-miR-20a-5p
- hsa-miR-133a-3p
- hsa-miR-339-5p
- hsa-miR-365a-3p
- hsa-miR-9-5p
- hsa-miR-30e-3p
